# nitrite reductase complex [NAD(P)H]

Organism: Escherichia coli K-12
Source: Gene Ontology annotations
Aspect: cellular component
Evidence codes: IBA biological aspect of ancestor; IDA direct assay

Complex that possesses nitrite reductase [NAD(P)H] activity.

Genes annotated directly (2):
- nirD (nitrite reductase (NADH) small subunit): part of, IDA PMID:1435259; IBA
- nirB (nitrite reductase (NADH) large subunit): part of, IDA PMID:1435259

Identifier: GO:0009344
Parent terms: is a catalytic complex
